Disease: Arrhythmogenic Right Ventricular Dysplasia
Organism: Homo sapiens
Source: DisGeNET, all sources
Class: Disease or Syndrome; Congenital Abnormality
UMLS: C0349788

Score 0.3 or more (3):
PKP2, RYR2, SCN5A

Score 0.1 to 0.3 (11):
PPP1R13L, DSC2, DSG2, DSP, TMEM43, JUP, DES, LMNA, CTNNA3, ACTN2, DSG2-AS1

Score below 0.1, mostly text-mined (68):
- ARVD3 (arrhythmogenic right ventricular dysplasia 3)
- TGFB3 (transforming growth factor beta 3)
- CTNNB1 (catenin beta 1)
- PLN (phospholamban)
- TTN (titin)
- GJA1 (gap junction protein alpha 1)
- MYBPC3 (myosin binding protein C3)
- PPARG (peroxisome proliferator activated receptor gamma)
- CDH2 (cadherin 2)
- FLNC (filamin C)
- ISL1 (ISL LIM homeobox 1)
- MYH7 (myosin heavy chain 7)
- PIK3CG (phosphatidylinositol-4,5-bisphosphate 3-kinase catalytic subunit gamma)
- TGFB1 (transforming growth factor beta 1)
- AAVS1 (adeno-associated virus integration site 1)
- ARVD4 (arrhythmogenic right ventricular dysplasia 4)
- CEBPA (CCAAT enhancer binding protein alpha)
- ACE (angiotensin I converting enzyme)
- ELAVL2 (ELAV like RNA binding protein 2)
- ESRRB (estrogen related receptor beta)
- FABP4 (fatty acid binding protein 4)
- FASN (fatty acid synthase)
- GAPDH (glyceraldehyde-3-phosphate dehydrogenase)
- GFAP (glial fibrillary acidic protein)
- GJA5 (gap junction protein alpha 5)
- GSK3B (glycogen synthase kinase 3 beta)
- KCNQ1 (potassium voltage-gated channel subfamily Q member 1)
- MEF2C (myocyte enhancer factor 2C)
- MET (MET proto-oncogene, receptor tyrosine kinase)
- PIK3CA (phosphatidylinositol-4,5-bisphosphate 3-kinase catalytic subunit alpha)
- PIK3CB (phosphatidylinositol-4,5-bisphosphate 3-kinase catalytic subunit beta)
- PIK3CD (phosphatidylinositol-4,5-bisphosphate 3-kinase catalytic subunit delta)
- PLEC (plectin)
- PPARA (peroxisome proliferator activated receptor alpha)
- PRB1 (proline rich protein BstNI subfamily 1)
- PRKG1 (protein kinase cGMP-dependent 1)
- KDM5A (lysine demethylase 5A)
- REN (renin)
- RPE65 (retinoid isomerohydrolase RPE65)
- RYR1 (ryanodine receptor 1)
- SCN10A (sodium voltage-gated channel alpha subunit 10)
- SLC8A1 (solute carrier family 8 member A1)
- STRN (striatin)
- TJP1 (tight junction protein 1)
- TPM1 (tropomyosin 1)
- UVRAG (UV radiation resistance associated)
- TP63 (tumor protein p63)
- IL18R1 (interleukin 18 receptor 1)
- HACD1 (3-hydroxyacyl-CoA dehydratase 1)
- AKAP6 (A-kinase anchoring protein 6)
- HCN4 (hyperpolarization activated cyclic nucleotide gated potassium channel 4)
- GJC1 (gap junction protein gamma 1)
- EBI3 (Epstein-Barr virus induced 3)
- CELF1 (CUGBP Elav-like family member 1)
- CELF2 (CUGBP Elav-like family member 2)
- CKAP4 (cytoskeleton associated protein 4)
- LDB3 (LIM domain binding 3)
- MMRN1 (multimerin 1)
- ANKRD1 (ankyrin repeat domain 1)
- PRKAG2 (protein kinase AMP-activated non-catalytic subunit gamma 2)
- PERP (p53 apoptosis effector related to PMP22)
- GNPTAB (N-acetylglucosamine-1-phosphate transferase subunits alpha and beta)
- OBSCN (obscurin, cytoskeletal calmodulin and titin-interacting RhoGEF)
- ISM2 (isthmin 2)
- MIR21 (microRNA 21)
- MIR135B (microRNA 135b)
- MIR494 (microRNA 494)
- ERVK-15 (endogenous retrovirus group K member 15)
